Organism: Mus musculus
Source: Alliance of Genome Resources disease annotations
Evidence codes: IEA electronic annotation

Associated genes (1):
- Ivd (isovaleryl coenzyme A dehydrogenase): implicated via orthology, IEA based on IVD (Hsa), Ivd (Dme)

Disease: isovaleric acidemia
An organic acidemia that disrupts or prevents normal metabolism of the branched-chain amino acid leucine.
Identifier: DOID:14753
Synonyms: isovaleric acid CoA dehydrogenase deficiency; isovaleric acidemia, type I; Isovaleric Acidemia, Type II; Isovaleric Acidemia, Type III; isovaleric aciduria; Isovaleryl CoA carboxylase deficiency
Parent terms: is a organic acidemia; is a amino acid metabolic disorder
